Transcription factor: ZKSCAN4 (zinc finger with KRAB and SCAN domains 4)
Species: Homo sapiens
Database: ChEA3 tissue library, hematopoietic
Content: genes co-expressed with the factor in samples of this tissue

Co-expressed genes (300):
CTD-2576D5.2, SETP15, RP11-178D12.2, PARS2, RFFL, CRAT, RP11-365F18.6, TWNK, NCOR1P1, RBISP2, NANOGNBP3, RPL7P4, YWHAEP1, NCOR1P3, RP11-75A9.1, ZNF334, NR1I2, SIGIRR, MRPS36P3, MSTO2P, POU5F1P6, RP1-181J22.1, PDE4DIPP4, MAGEF1, CH17-53B9.2,
ZC3H4, ZNF446, ARMCX1, CYP2R1, EP400P1, RP11-673D15.7, LRTM3, ZNF138, ZG16B, MED27, ZNF84, RP11-17G11.1, MLLT10P1, AC068134.10, YIPF2, NMRK1, RP11-764I5.1, YIPF5, RINT1, CTB-60B18.23, ZMYM4, RLIMP2, METTL24, RP11-715I4.1, RPS15A,
AC006509.4, FAM131B, MED11, AF146191.6, CGB1, RBBP4P4, MLLT10P2, CLP1, PSMC1P7, ZNF551, CHCHD6, ERV3-1, RRAGD, IPO11, CHMP2B, SPMAP1, LACTB2, PLCXD1, TXNL4B, RP11-58K22.2, SZRD1, JAM3, OXT, STARD3NL, HACE1,
RPS2P4, KCNJ13, MTERF2, LEO1, RPL37P15, C15orf62, ELMO2, PAXBP1, ZNF354A, TOMM40L, RP11-109N23.6, RNF113A, UNC5CL, TRBV13, GNPATP, UNGP3, SLC22A5, TMEM62, CHCHD2P8, RPS12P5, ATP6V1G1P7, KCTD9P4, RP11-252I14.1, RP11-293A21.2, OLA1P1,
PARP4P2, TFG, RP11-745I13.1, RP11-690G19.4, AC007325.2, MIF4GD, RP1-199H16.6, UBTFL8, ERCC2, RP13-580B18.1, GJC2, TRBJ2-2P, PGM5P4, SRRM1P3, RPS10P3, DDX19B, IDH3B, PTTG1IP, AZI2, BRD9, ANGEL1, TMEM80, LYSMD2, MICU3, RP11-353N4.5,
ZNF346, ARHGEF39, WSB1, TP53BP1, SPINK2, PDSS2, RP11-576C12.1, NAP1L4, MAP2K5, CPD, SPATA2, HDAC8, RPL12P50, CTD-2587H24.1, ARMC10, C6orf136, HOXA9, FAM90A1, THEM4, GOSR2, METAP1D, GSTM2P1, CTD-2623H2.7, EEF1GP8, RP11-630D6.1,
RP11-63P12.2, OR5F1, DDX19A, OPTC, ANGPT2, GSTM5P1, C8orf33, TMEM115, AGRP, SDAD1, RP1-199J3.5, PRKAG3, RAB4A, RP11-147K6.1, RP13-644M16.2, TMEM126A, RP11-174O3.1, PRDX4, RP11-542E6.3, ANGPTL5, TMEM252, RPL12P6, AF196972.3, RPAIN, XPOT,
DEFB108B, MTHFD2L, ETNPPL, AC010733.5, ZNF404, AMMECR1, NEMP2, CLEC1A, MYO1H, RPS19P6, C8orf44-SGK3, PRPF31, NOP14, GNAI1, RP11-735A19.2, EIF4EP3, ANAPC10, SPMIP4, BRD9P2, LMAN2L, NUDT2, RPL19P18, CTD-2207O23.3, RP11-234B24.6, TADA3,
NUTF2, MDH1, MRPS31, LRRC7, TSEN2, OMA1, TRAP1, DNAJC15, BMP6, SPRYD3, C16orf46, ACTP1, CASP10, AD000671.6, C9orf43, CCDC61, FAM133A, FEM1A, WNK2, CYP4F12, RPL19, RP11-330C7.4, ATP6V0A2, NUS1P1, DENND5B,
MPC1, GSTA9P, RAB37, RP11-835E18.4, TUBB8P8, B4GALT3, PTBP3, RPSAP42, RPL17P43, HNRNPA1P57, TRAV8-5, DNMT3B, RP11-34P1.4, SLC29A3, MAPKAPK5, BMS1P21, SMG1P6, AC008694.2, SLC25A23, RP4-781L3.1, CHST13, RP3-407E4.4, TMEM150A, LARP1BP2, RP11-15E18.5,
AC018463.4, MAD2L1, CLDN10, UBE3D, OR2M4, OR52W1, OR4P1P, RP11-993B23.1, C1QTNF7, AP1M1, LYZL6, UTP11, BOLA3P2, RPP21, EIF3FP3, MRPS31P5, PEX14, RP11-463C8.5, KRABD4, RP11-124D9.1, CH507-9B2.9, FARS2, KRT75, RP11-428L21.2, CHCHD2P6,
IL1RAPL2, RP11-763B22.7, RP11-286H14.4, RP11-497J7.2, BPIFC, TUBB4A, TP53TG3HP, RP11-51L5.4, PDCD5, RUNX1, OR13D3P, MZT1, GLT8D2, RP11-718B12.1, RP11-758M4.3, RRM1, DRICH1, DDX39AP1, RP11-500M8.7, MRPS22, RPS6KB2, TSPY2, SCN9A, GGCT, RP11-113C12.4
